vitamin transmembrane transporter activity (GO:0090482)
Mus musculus, miEAA, GO Annotations indirect mature

microRNAs (1):
- mmu-miR-223-3p
